presynapse assembly
Homo sapiens, Harmonizome dataset SynGO Synaptic Gene Annotations

Set type: biological term
Association: gene-biological terms associations from curated gene annotations
Measurement: association by literature curation

Genes (15):
- PPFIA1 (PPFI scaffold protein A1)
- PPFIA2 (PPFI scaffold protein A2)
- PTPRS (protein tyrosine phosphatase receptor type S)
- PTPRD (protein tyrosine phosphatase receptor type D)
- RAPH1 (Ras association (RalGDS/AF-6) and pleckstrin homology domains 1)
- EFNB1 (ephrin B1)
- PPFIA4 (PPFI scaffold protein A4)
- CNTN5 (contactin 5)
- CADM1 (cell adhesion molecule 1)
- PPFIA3 (PPFI scaffold protein A3)
- DVL1 (dishevelled segment polarity protein 1)
- NRXN1 (neurexin 1)
- SDCBP (syndecan binding protein)
- EFNB2 (ephrin B2)
- FZD5 (frizzled class receptor 5)
